Newcastle disease virus B1/48: curated Gene Ontology annotations
Source: UniProt-GOA
Evidence codes: EXP inferred from experiment; IDA direct assay; ISS sequence or structural similarity

symbiont-mediated suppression of host JAK-STAT cascade via inhibition of STAT1 activity (biological process, GO:0039563)
- V (Protein V): involved in, IDA PMID:26859759

symbiont-mediated suppression of host apoptosis (biological process, GO:0033668)
- V: involved in, IDA PMID:30290847; involved in, IDA PMID:30234028

GTPase activity (molecular function, GO:0003924)
- L (RNA-directed RNA polymerase L): enables, ISS

exo-alpha-sialidase activity (molecular function, GO:0004308)
- HN (Hemagglutinin-neuraminidase): enables, ISS

host cell cytoplasm (cellular component, GO:0030430)
- V: located in, IDA PMID:30290847; located in, IDA PMID:30234028; located in, EXP PMID:30213106

host cell nucleus (cellular component, GO:0042025)
- V: located in, IDA PMID:30290847; located in, IDA PMID:30234028; located in, EXP PMID:30213106

host cell plasma membrane (cellular component, GO:0020002)
- HN: located in, EXP PMID:28978647

virion membrane (cellular component, GO:0055036)
- HN: located in, EXP PMID:28978647
